Gene set: cos-7
Species: Homo sapiens
Database: Harmonizome dataset Phosphosite Textmining Biological Term Annotations
Set type: biological term
Association: protein-biological term associations by occurrence of biological term in abstracts of publications describing phosphosite on protein
Measurement: association by text-mining

Genes (144):
C5AR1, GNA13, BCAR1, NFE2L2, ARHGAP35, CAMKK1, PLK2, AGTR1, MAPK8, DUSP16, LCK, MAP2K1, MPIG6B, BRSK1, AP2B1, TP53, TGFB1I1, TRPC3, ELK1, PAK1, PRKCD, STAT5B, PRKAA1, KCNK10, GSK3B,
EN2, RPS6KA1, PLCG1, CAV2, VCL, ATP1A1, TRIO, INSR, HCLS1, DLG1, PTPRR, TNK2, CCNL2, CD3E, VDR, SIK2, GAREM1, SF3B1, CACNB2, PTPN1, CD163L1, SOCS3, DYRK1A, FCGR2A, PIN1,
GTF2I, ESR1, RAF1, CAMKK2, BAD, NSF, ITGB4, PRKD3, KCND2, RAP1A, DLG4, CREB1, PCGF1, PRKACA, MAPK8IP3, NUMB, AGTR2, MAPT, ADRA2A, CAMK2A, MAPK14, AKT1, PFKFB3, CAMK1, KIT,
LMTK1, SLC9A3, VIM, CACNG2, SRC, LILRB2, ATXN3, RASGRF1, CLDN5, LTB4R, VIPAS39, PLD1, KIF20B, PITPNA, NOX5, PTH1R, BDKRB2, NOS3, SH3BP2, PTPN11, MAPK3, TIAM1, EGFR, STAT3, PDE4A,
STMN2, GABRG2, MARCKS, IL6ST, PPP1R2, PRKCZ, HSPH1, MAP2K4, KCNAB2, WASL, PPP2CA, MAP1B, PITPNC1, ARHGDIA, CDC25C, GHR, DCX, CCKBR, AANAT, TRPC4, RGS16, MAPK1, STAT5A, CRTC2, MAP2K3,
CYP17A1, PLD2, PLCB3, CTTN, MVB12B, SOX9, ICAM1, OCLN, SIK1, CDK5R1, PRKD1, BCL2, RPS6KB1, KDR, ADRB2, ACTN1, NUMBL, NCAM1, PTK2
